# osteoblast development

Organism: Homo sapiens
Source: Harmonizome dataset GO Biological Process Annotations 2015
Set type: biological process

The process whose specific outcome is the progression of an osteoblast over time, from its formation to the mature structure. Osteoblast development does not include the steps involved in committing a cranial neural crest cell or an osteoprogenitor cell to an osteoblast fate. An osteoblast is a cell that gives rise to bone. (Gene Ontology, GO_0002076)

Genes (19):
ACHE, BGLAP, CLEC5A, GLI2, HDAC4, HDAC5, HEY1, HOXA2, JUND, LIMD1, LRP5, MEN1, MSX2, PTH1R, PTHLH, RUNX2, SATB2, SHH, SMAD3

Link: http://amigo.geneontology.org/amigo/term/GO:0002076
